Set: regulation of cellular component organization (GO:0051128)
Species: Caenorhabditis elegans
Database: WormEnrichr library Coexpression Predicted GO Biological Process 2018
Set type: genes predicted for the term from their co-expression with genes already linked to it

Genes (200):
abts-3, ace-1, ace-3, acr-8, acy-1, acy-3, aex-3, apl-1, ark-1, arl-3, asd-2, atgp-1, avr-14, B0198.3, bug-1, C17H11.6, C56G2.4, camt-1, ccb-1, cdk-14, cdka-1, che-12, che-2, che-3, ckk-1,
ckr-2, clip-1, cpna-5, csnk-1, daf-19, deb-1, dep-1, dlk-1, dop-5, dsh-1, dyc-1, dyf-6, eat-16, eff-1, efn-2, egl-13, egl-15, egl-19, egl-2, egl-30, egl-44, egl-8, exc-5, exc-7, F10E7.9,
F21D12.3, F43B10.1, feh-1, fos-1, frm-3, ftt-2, gar-2, gar-3, gbb-1, gid-2, glc-4, gldi-7, glr-5, gpa-17, gpa-7, gsa-1, hif-1, his-71, hlb-1, hlh-30, iff-2, inpp-1, ins-1, ipp-5, ist-1,
jkk-1, jmjd-3.1, jnk-1, jph-1, kin-1, kin-2, kin-20, kin-29, kin-36, klc-2, klu-1, lad-2, ldb-1, let-756, lev-1, lgc-39, lgc-55, lin-18, lin-2, lin-59, mab-31, madd-2, madd-4, mapk-15, marc-4,
marc-5, mca-2, mec-1, mec-2, mks-3, mlk-1, mvk-1, nhr-3, nhr-31, nhx-5, nlg-1, pac-1, pde-4, pdfr-1, pkc-1, plc-1, plx-2, pros-1, ptb-1, ptl-1, ptp-3, qui-1, ras-1, rbf-1, rcan-1,
rei-2, rfip-1, rgs-1, rhgf-2, ric-3, rpl-11.2, rrc-1, sad-1, saeg-1, sem-4, set-30, shn-1, slo-1, smp-1, snf-1, snf-11, sng-1, snt-1, snt-4, soc-2, sol-1, sox-3, stn-1, sup-12, sup-37,
svh-5, syd-1, sym-2, tag-180, tag-343, tax-6, tbc-16, tmc-1, tni-1, tnt-3, tpa-1, twf-2, twk-13, twk-18, twk-31, twk-43, uig-1, unc-10, unc-103, unc-115, unc-129, unc-13, unc-14, unc-18, unc-2,
unc-3, unc-36, unc-41, unc-43, unc-47, unc-49, unc-53, unc-6, unc-73, unc-79, unc-80, unc-82, unc-83, unc-86, unc-9, unc-94, unc-96, vab-3, vab-9, Y42A5A.1, Y67D8C.9, zag-1, ZC190.4, zfh-2, zfp-1
